Gene list: melanotic encapsulation of foreign target (GO:0035011)
Species: Drosophila melanogaster
Database: FlyEnrichr library GO Biological Process 2018
Set type: genes annotated to a Gene Ontology biological process

Genes (30):
Als2, aPKC, Cdc42, Cdk5, Cdk5alpha, DCTN1-p150, DCX-EMAP, Dhc64C, dia, Eb1, Elp6, Eph, Ephrin, Exn, Flo2, Itgbn, LanA, Nrg, PPO2, PPO3, Pten, Rac1, Rac2, RhoBTB, RhoGEF3,
RhoL, Shc, Spn27A, Vav, Zir
